# oxidoreductase activity, acting on paired donors, with incorporation or reduction of molecular oxygen, reduced ascorbate as one donor, and incorporation of one atom of oxygen

Organism: Caenorhabditis elegans
Source: Gene Ontology annotations
Aspect: molecular function
Evidence codes: IEA electronic annotation

Catalysis of an oxidation-reduction (redox) reaction in which hydrogen or electrons are transferred from reduced ascorbate and one other donor, and one atom of oxygen is incorporated into one donor.

Genes annotated directly (3):
- pamn-1 (putative peptidylglycine alpha-hydroxylating monooxygenase): enables, IEA
- pghm-1 (putative peptidylglycine alpha-hydroxylating monooxygenase 1): enables, IEA
- tbh-1 (Tyramine beta-hydroxylase): enables, IEA

Identifier: GO:0016715
Parent terms: is a monooxygenase activity; is a oxidoreductase activity, acting on paired donors, with incorporation or reduction of molecular oxygen
Child terms with annotated genes: dopamine beta-monooxygenase activity (1); peptidylglycine monooxygenase activity (2); tyramine-beta hydroxylase activity (1)
